# H3K4me3_fibroblast of lung_hg19_6

Organism: Homo sapiens
Source: Harmonizome dataset ENCODE Histone Modification Site Profiles
Set type: histone modification site profile
Association: gene-histone modification site profile associations by modification of histone near gene in cell line
Measurement: histone DNA-binding by ChIP-seq

Genes (2162):
A1BG-AS1, A2M, A4GALT, AAAS, AACS, AADAT, AAGAB, AAK1, AAMDC, AAMP, AANAT, AAR2, AARD, AARS1, AARS2, AARSD1, AASDH, AASDHPPT, AASS, AATF, ABAT, ABCA1, ABCA11P, ABCA17P, ABCA2,
ABCA3, ABCA5, ABCA6, ABCA7, ABCA8, ABCA9, ABCB10, ABCB4, ABCB6, ABCB7, ABCB8, ABCB9, ABCC1, ABCC10, ABCC3, ABCC4, ABCC5, ABCC6, ABCC6P1, ABCC6P2, ABCD1, ABCD2, ABCD3, ABCD4, ABCE1,
ABCF2, ABCF3, ABCG2, ABCG4, ABHD1, ABHD10, ABHD11, ABHD12, ABHD13, ABHD14A, ABHD14A-ACY1, ABHD14B, ABHD15, ABHD17A, ABHD17B, ABHD17C, ABHD18, ABHD2, ABHD3, ABHD4, ABHD5, ABHD6, ABHD8, ABI1, ABI2,
ABI3, ABI3BP, ABL1, ABL2, ABLIM1, ABLIM2, ABLIM3, ABR, ABRACL, ABT1, ABTB1, ABTB2, ABTB3, ACAA1, ACAA2, ACACA, ACAD10, ACAD11, ACAD8, ACAD9, ACADL, ACADM, ACADS, ACADSB, ACADVL,
ACAN, ACAP2, ACAP3, ACAT1, ACAT2, ACBD3, ACBD4, ACBD5, ACBD6, ACBD7, ACCS, ACD, ACE, ACER2, ACER3, ACHE, ACIN1, ACKR3, ACKR4, ACLY, ACO1, ACO2, ACOT1, ACOT11, ACOT12,
ACOT13, ACOT2, ACOT4, ACOT7, ACOT8, ACOT9, ACOX1, ACOX2, ACOX3, ACP1, ACP2, ACP3, ACP5, ACP6, ACRBP, ACSF2, ACSF3, ACSL1, ACSL3, ACSL4, ACSL6, ACSM3, ACSS1, ACSS2, ACSS3,
ACTA2, ACTB, ACTC1, ACTG1, ACTG2, ACTL10, ACTL6A, ACTMAP, ACTN1, ACTN2, ACTN3, ACTN4, ACTR10, ACTR1A, ACTR1B, ACTR2, ACTR3, ACTR3B, ACTR5, ACTR6, ACTR8, ACTRT3, ACVR1, ACVR1B, ACVR1C,
ACVR2A, ACVR2B, ACVRL1, ACY1, ACYP1, ACYP2, ADA, ADAM10, ADAM11, ADAM12, ADAM15, ADAM17, ADAM19, ADAM22, ADAM23, ADAM32, ADAM33, ADAM9, ADAMTS1, ADAMTS10, ADAMTS12, ADAMTS14, ADAMTS15, ADAMTS17, ADAMTS19,
ADAMTS2, ADAMTS3, ADAMTS4, ADAMTS5, ADAMTS6, ADAMTS7, ADAMTS8, ADAMTS9, ADAMTS9-AS2, ADAMTSL1, ADAMTSL4, ADAMTSL5, ADAP1, ADAP2, ADAR, ADARB1, ADAT1, ADAT2, ADAT3, ADCK1, ADCK2, ADCK5, ADCY1, ADCY3, ADCY4,
ADCY5, ADCY6, ADCY8, ADCY9, ADD1, ADD2, ADD3, ADGB, ADGRA2, ADGRA3, ADGRB2, ADGRB3, ADGRD1, ADGRE5, ADGRF3, ADGRG2, ADGRG6, ADGRL1, ADGRL2, ADGRL4, ADGRV1, ADH1B, ADH1C, ADH5, ADHFE1,
ADI1, ADIPOR1, ADIPOR2, ADIRF, ADISSP, ADK, ADM, ADM2, ADNP, ADNP2, ADO, ADORA1, ADORA2A-AS1, ADORA2B, ADPGK, ADPRH, ADPRM, ADPRS, ADRA1A, ADRA1B, ADRA1D, ADRA2A, ADRA2C, ADRB1, ADRB2,
ADRM1, ADSL, ADSS1, ADSS2, AEBP1, AEBP2, AEN, AFAP1, AFAP1L1, AFAP1L2, AFF1, AFF2, AFF4, AFG3L1P, AFG3L2, AFMID, AFTPH, AGA, AGAP1, AGAP11, AGAP3, AGBL2, AGBL3, AGBL4, AGBL5,
AGER, AGFG1, AGFG2, AGGF1, AGK, AGL, AGMAT, AGO1, AGO2, AGO3, AGO4, AGPAT1, AGPAT2, AGPAT3, AGPAT4, AGPAT5, AGPS, AGRN, AGT, AGTPBP1, AGTR1, AGTRAP, AHCTF1, AHCY, AHCYL1,
AHCYL2, AHDC1, AHI1, AHNAK, AHNAK2, AHR, AHSA1, AHSA2P, AHSP, AIDA, AIF1L, AIFM1, AIFM2, AIFM3, AIG1, AIMP1, AIMP2, AIP, AIRIM, AJM1, AJUBA, AK1, AK2, AK3, AK4,
AK5, AK7, AK8, AK9, AKAP1, AKAP10, AKAP11, AKAP12, AKAP13, AKAP5, AKAP7, AKAP8, AKAP8L, AKAP9, AKIP1, AKIRIN1, AKIRIN2, AKNA, AKR1A1, AKR1B1, AKR1B15, AKR1C1, AKR1E2, AKR7A2, AKR7A3,
AKR7L, AKT1, AKT1S1, AKT2, AKT3, AKTIP, ALAD, ALAS1, ALCAM, ALDH16A1, ALDH18A1, ALDH1A1, ALDH1A2, ALDH1A3, ALDH1B1, ALDH1L2, ALDH2, ALDH3A2, ALDH4A1, ALDH5A1, ALDH6A1, ALDH7A1, ALDH9A1, ALDOA, ALDOC,
ALG1, ALG10, ALG10B, ALG11, ALG12, ALG13, ALG14, ALG2, ALG3, ALG5, ALG6, ALG8, ALG9, ALK, ALKBH1, ALKBH2, ALKBH3, ALKBH4, ALKBH5, ALKBH6, ALKBH7, ALKBH8, ALMS1, ALOX12, ALOXE3,
ALPK1, ALPL, ALS2, ALS2CL, ALX1, ALX4, ALYREF, AMACR, AMBRA1, AMD1, AMDHD1, AMDHD2, AMER1, AMER2, AMFR, AMIGO1, AMIGO2, AMIGO3, AMMECR1L, AMN, AMN1, AMOT, AMOTL1, AMOTL2, AMPD2,
AMPD3, AMPH, AMZ2, AMZ2P1, ANAPC1, ANAPC10, ANAPC11, ANAPC13, ANAPC15, ANAPC16, ANAPC2, ANAPC4, ANAPC5, ANAPC7, ANG, ANGEL1, ANGEL2, ANGPT1, ANGPT2, ANGPTL1, ANGPTL2, ANGPTL4, ANGPTL5, ANK2, ANK3,
ANKAR, ANKDD1A, ANKEF1, ANKFY1, ANKH, ANKHD1, ANKHD1-EIF4EBP3, ANKIB1, ANKLE1, ANKLE2, ANKMY1, ANKMY2, ANKRA2, ANKRD10, ANKRD11, ANKRD12, ANKRD13A, ANKRD13B, ANKRD13C, ANKRD13D, ANKRD16, ANKRD17, ANKRD18A, ANKRD18B, ANKRD18DP,
ANKRD19P, ANKRD20A4P, ANKRD20A5P, ANKRD24, ANKRD26, ANKRD27, ANKRD28, ANKRD29, ANKRD30B, ANKRD30BL, ANKRD31, ANKRD33B, ANKRD34A, ANKRD34B, ANKRD35, ANKRD36, ANKRD36B, ANKRD36BP2, ANKRD37, ANKRD39, ANKRD40, ANKRD42, ANKRD44, ANKRD45, ANKRD46,
ANKRD49, ANKRD50, ANKRD52, ANKRD53, ANKRD54, ANKRD6, ANKRD63, ANKRD65, ANKRD9, ANKS1A, ANKS1B, ANKS3, ANKS6, ANKZF1, ANLN, ANO1, ANO10, ANO2, ANO3, ANO4, ANO5, ANO6, ANO8, ANOS1, ANP32A,
ANP32B, ANP32E, ANPEP, ANTXR1, ANTXR2, ANXA1, ANXA11, ANXA2, ANXA2R, ANXA3, ANXA4, ANXA5, ANXA6, ANXA7, AOPEP, AOX1, AP1AR, AP1B1, AP1G1, AP1G2, AP1M1, AP1S1, AP1S2, AP1S3, AP2A1,
AP2A2, AP2B1, AP2M1, AP2S1, AP3B1, AP3B2, AP3D1, AP3M1, AP3M2, AP3S1, AP3S2, AP4B1, AP4E1, AP4M1, AP4S1, AP5M1, AP5S1, AP5Z1, APAF1, APBA1, APBA3, APBB1, APBB1IP, APBB2, APBB3,
APC, APC2, APCDD1, APCDD1L, APEH, APEX1, APEX2, APH1A, APH1B, API5, APIP, APLF, APLN, APLP1, APLP2, APMAP, APOA1, APOBEC3B, APOBEC3C, APOBEC3D, APOBEC3F, APOBEC3G, APOC1, APOC1P1, APOD,
APOE, APOL1, APOL2, APOL6, APOLD1, APOM, APOO, APOOL, APP, APPBP2, APPL1, APPL2, APRT, APTX, AQP1, AQP11, AQP3, AQR, AR, ARAF, ARAP1, ARAP2, ARAP3, ARC, ARCN1,
AREL1, ARF1, ARF3, ARF4, ARF5, ARF6, ARFGAP1, ARFGAP2, ARFGAP3, ARFGEF1, ARFGEF2, ARFGEF3, ARFIP1, ARFIP2, ARFRP1, ARG2, ARGLU1, ARHGAP1, ARHGAP10, ARHGAP11A, ARHGAP11B, ARHGAP12, ARHGAP17, ARHGAP18, ARHGAP19,
ARHGAP19-SLIT1, ARHGAP20, ARHGAP21, ARHGAP22, ARHGAP23, ARHGAP24, ARHGAP26, ARHGAP29, ARHGAP31, ARHGAP33, ARHGAP4, ARHGAP42, ARHGAP44, ARHGAP5, ARHGAP5-AS1, ARHGAP6, ARHGDIA, ARHGDIB, ARHGDIG, ARHGEF1, ARHGEF10, ARHGEF10L, ARHGEF11, ARHGEF12, ARHGEF17,
ARHGEF18, ARHGEF2, ARHGEF25, ARHGEF26, ARHGEF26-AS1, ARHGEF28, ARHGEF3, ARHGEF37, ARHGEF39, ARHGEF40, ARHGEF5, ARHGEF6, ARHGEF7, ARHGEF9, ARID1A, ARID1B, ARID2, ARID3A, ARID3B, ARID3C, ARID4A, ARID4B, ARID5A, ARID5B, ARIH1,
ARIH2, ARIH2OS, ARK2N, ARL1, ARL10, ARL13B, ARL14EP, ARL15, ARL16, ARL2, ARL2-SNX15, ARL2BP, ARL3, ARL4A, ARL4C, ARL4D, ARL5A, ARL5B, ARL5C, ARL6, ARL6IP1, ARL6IP4, ARL6IP5, ARL6IP6, ARL8A,
ARL8B, ARL9, ARMC1, ARMC10, ARMC2, ARMC3, ARMC5, ARMC6, ARMC7, ARMC8, ARMC9, ARMCX1, ARMCX2, ARMCX3, ARMCX4, ARMCX5, ARMCX5-GPRASP2, ARMCX6, ARMH1, ARMH3, ARMH4, ARNT, ARNT2, ARPC1A, ARPC1B,
ARPC2, ARPC3, ARPC4, ARPC4-TTLL3, ARPC5, ARPC5L, ARPIN, ARPIN-AP3S2, ARPP19, ARRB1, ARRB2, ARRDC1, ARRDC1-AS1, ARRDC2, ARRDC3, ARRDC4, ARSA, ARSB, ARSD, ARSG, ARSI, ARSJ, ARSK, ART3, ART5,
ARTN, ARV1, ARVCF, AS3MT, ASAH1, ASAH2B, ASAP1, ASAP2, ASAP3, ASB1, ASB13, ASB16, ASB16-AS1, ASB2, ASB3, ASB5, ASB6, ASB7, ASB8, ASCC1, ASCC2, ASCC3, ASCL1, ASCL2, ASF1A,
ASF1B, ASGR1, ASH1L, ASH2L, ASIC1, ASL, ASNS, ASNSD1, ASPH, ASPHD1, ASPHD2, ASPM, ASPN, ASPSCR1, ASRGL1, ASS1, ASTE1, ASTN1, ASTN2, ASXL1, ASXL2, ASXL3, ATAD1, ATAD2, ATAD2B,
ATAD3A, ATAD3B, ATAD5, ATE1, ATF1, ATF2, ATF3, ATF4, ATF5, ATF6, ATF6B, ATF7, ATF7IP, ATF7IP2, ATG10, ATG101, ATG12, ATG13, ATG14, ATG16L1, ATG16L2, ATG2A, ATG2B, ATG3, ATG4A,
ATG4B, ATG4C, ATG4D, ATG5, ATG7, ATG9A, ATIC, ATL1, ATL2, ATL3, ATM, ATMIN, ATN1, ATOH1, ATOH7, ATOH8, ATOX1, ATP10A, ATP10D, ATP11A, ATP11B, ATP11C, ATP13A1, ATP13A2, ATP1A1,
ATP1A1-AS1, ATP1A3, ATP1B1, ATP1B2, ATP1B3, ATP2A1, ATP2A2, ATP2A3, ATP2B4, ATP5F1A, ATP5F1B, ATP5F1C, ATP5F1D, ATP5F1E, ATP5IF1, ATP5MC1, ATP5MC2, ATP5MC3, ATP5ME, ATP5MF, ATP5MF-PTCD1, ATP5MG, ATP5MJ, ATP5PB, ATP5PD,
ATP5PF, ATP5PO, ATP6AP1, ATP6AP2, ATP6V0A1, ATP6V0A2, ATP6V0B, ATP6V0C, ATP6V0CP3, ATP6V0D1, ATP6V0E1, ATP6V0E2, ATP6V1A, ATP6V1B2, ATP6V1C1, ATP6V1C2, ATP6V1D, ATP6V1E1, ATP6V1F, ATP6V1G1, ATP6V1G2, ATP6V1H, ATP7A, ATP7B, ATP8A1,
ATP8A2, ATP8B1, ATP8B2, ATP8B3, ATP9A, ATP9B, ATPAF1, ATPAF2, ATR, ATRAID, ATRIP, ATRN, ATRNL1, ATRX, ATXN1, ATXN10, ATXN1L, ATXN2, ATXN2L, ATXN3, ATXN7, ATXN7L1, ATXN7L2, ATXN7L3, ATXN7L3B,
AUH, AUNIP, AUP1, AURKA, AURKAIP1, AURKB, AUTS2, AVEN, AVL9, AVPI1, AVPR1A, AVPR1B, AXDND1, AXIN1, AXIN2, AXL, AZI2, AZIN1, AZIN2, B2M, B3GALNT1, B3GALNT2, B3GALT2, B3GALT4, B3GALT5-AS1,
B3GALT6, B3GAT2, B3GAT3, B3GLCT, B3GNT1, B3GNT2, B3GNT4, B3GNT5, B3GNT8, B3GNT9, B4GALNT1, B4GALNT2, B4GALNT3, B4GALNT4, B4GALT1, B4GALT2, B4GALT3, B4GALT4, B4GALT5, B4GALT6, B4GALT7, B9D1, B9D2, BAALC, BAALC-AS2,
BABAM1, BABAM2, BACC1, BACE1, BACE2, BACH1, BACH2, BAD, BAG1, BAG2, BAG3, BAG4, BAG5, BAHCC1, BAHD1, BAIAP2, BAIAP2L1, BAK1, BAMBI, BANF1, BANK1, BANP, BAP1, BARD1, BARHL1,
BARX2, BASP1, BATF2, BATF3, BAX, BAZ1A, BAZ1B, BAZ2A, BAZ2B, BBC3, BBIP1, BBLN, BBOF1, BBS1, BBS10, BBS12, BBS2, BBS4, BBS5, BBS7, BBS9, BBX, BCAM, BCAP29, BCAP31,
BCAR1, BCAR3, BCAS2, BCAS3, BCAS4, BCAT1, BCAT2, BCCIP, BCDIN3D, BCHE, BCKDHA, BCKDHB, BCKDK, BCL10, BCL11A, BCL11B, BCL2, BCL2A1, BCL2L1, BCL2L10, BCL2L11, BCL2L12, BCL2L13, BCL2L2, BCL2L2-PABPN1,
BCL3, BCL6, BCL6B, BCL7A, BCL7B, BCL7C, BCL9, BCL9L, BCLAF1, BCO1, BCO2, BCOR, BCR, BCS1L, BDH2, BDKRB1, BDKRB2, BDNF, BDNF-AS, BDP1, BEAN1, BECN1, BEGAIN, BEND3, BEND4,
BEND5, BEND6, BEST4, BET1, BET1L, BEX1, BEX2, BEX4, BEX5, BFAR, BFSP1, BGN, BHLHA15, BHLHA9, BHLHE22, BHLHE40, BHLHE41, BHMT2, BICC1, BICD1, BICD2, BICDL1, BID, BIK, BIN1,
BIN3, BIRC2, BIRC3, BIRC5, BIRC6, BIVM, BKGD, BLCAP, BLM, BLMH, BLNK, BLOC1S1, BLOC1S1-RDH5, BLOC1S2, BLOC1S3, BLOC1S4, BLOC1S5, BLOC1S5-TXNDC5, BLOC1S6, BLVRA, BLVRB, BLZF1, BMAL1, BMAL2, BMERB1,
BMF, BMI1, BMP1, BMP2, BMP2K, BMP3, BMP4, BMP6, BMP8A, BMPER, BMPR1A, BMPR1B, BMPR2, BMS1, BMS1P1, BMS1P4, BNC1, BNC2, BNIP1, BNIP2, BNIP3, BNIP3L, BOC, BOD1, BOD1L1,
BOK, BOK-AS1, BOLA1, BOLA3, BOLA3-DT, BOLL, BOP1, BORA, BORCS6, BORCS7, BORCS7-ASMT, BPGM, BPHL, BPNT1, BPTF, BRAF, BRAP, BRAT1, BRCA1, BRCA2, BRCC3, BRD1, BRD3, BRD4, BRD7,
BRD8, BRD9, BRF1, BRF2, BRI3, BRI3BP, BRINP1, BRINP2, BRINP3, BRIP1, BRIX1, BRK1, BRME1, BRMS1, BRMS1L, BROX, BRPF1, BRPF3, BRSK1, BRSK2, BRWD1, BRWD1-AS1, BRWD3, BSCL2, BSDC1,
BSG, BSN, BSN-DT, BSPRY, BST1, BTAF1, BTBD1, BTBD10, BTBD19, BTBD2, BTBD3, BTBD6, BTBD7, BTBD8, BTBD9, BTC, BTD, BTF3, BTF3L4, BTG1, BTG2, BTG3, BTG4, BTN1A1, BTN2A1,
BTN2A2, BTN2A3P, BTN3A1, BTN3A2, BTN3A3, BTRC, BUB1, BUB1B, BUB3, BUD13, BUD31, BYSL, BZW1, BZW2, C10orf53, C10orf67, C10orf88, C10orf95, C11orf24, C11ORF48, C11orf58, C11orf65, C11orf68, C11orf71, C11orf87,
C11orf91, C11orf96, C12orf42, C12orf43, C12orf56, C12orf57, C12orf60, C12orf71, C12orf75, C14orf119, C14orf132, C14orf39, C14orf93, C15orf40, C15orf61, C16orf46, C16orf86, C16orf95, C17orf100, C17orf107, C17orf58, C17orf75, C18ORF21, C18orf32, C18orf54,
C19orf12, C19orf25, C19orf44, C19orf47, C19orf48P, C19orf53, C19orf73, C1D, C1GALT1, C1GALT1C1, C1orf115, C1orf122, C1orf159, C1orf174, C1orf198, C1orf21, C1orf216, C1orf220, C1orf35, C1orf50, C1orf52, C1orf53, C1orf54, C1orf56, C1orf74,
C1orf94, C1QBP, C1QL1, C1QL3, C1QL4, C1QTNF1, C1QTNF2, C1QTNF4, C1QTNF6, C1QTNF7, C1R, C1RL, C1RL-AS1, C1S, C20orf144, C20orf96, C21orf58, C21orf91, C21orf91-OT1, C22orf15, C22orf23, C22orf39, C22orf46P, C2CD2, C2CD2L,
C2CD3, C2CD4A, C2CD4C, C2CD5, C2orf15, C2orf42, C2orf68, C2orf69, C2orf76, C3, C3orf18, C3orf38, C3orf52, C3orf62, C3orf70, C3orf80, C4orf33, C4orf36, C4orf46, C4orf51, C5orf15, C5orf22, C5orf24, C5orf34, C5orf52,
C5orf63, C6orf120, C6orf132, C6orf141, C6orf52, C6orf62, C6orf89, C7orf25, C7orf57, C8G, C8orf33, C8orf34, C8orf44, C8orf44-SGK3, C8orf48, C8orf58, C8orf76, C8orf82, C9orf163, C9orf40, C9orf43, C9orf50, C9orf72, C9orf78, C9orf85,
CA11, CA12, CA13, CA2, CA3, CA5B, CA5BP1, CA7, CA8, CAAP1, CAB39, CAB39L, CABCOCO1, CABIN1, CABLES1, CABLES2, CABP1, CABYR, CACFD1, CACHD1, CACNA1A, CACNA1C, CACNA1D, CACNA1G, CACNA1H,
CACNA1S, CACNA2D1, CACNA2D3, CACNB1, CACNB2, CACNB3, CACNB4, CACNG4, CACNG6, CACNG8, CACTIN, CACTIN-AS1, CACUL1, CACYBP, CAD, CADM1, CADM2, CADM4, CADPS, CADPS2, CAGE1, CAHM, CALB2, CALCB, CALCOCO1,
CALCOCO2, CALCRL, CALD1, CALHM2, CALM1, CALM2, CALM3, CALR, CALR3, CALU, CALY, CAMK1, CAMK1D, CAMK1G, CAMK2D, CAMK2G, CAMK2N1, CAMK2N2, CAMK4, CAMKK1, CAMKK2, CAMKMT, CAMLG, CAMSAP1, CAMSAP2,
CAMTA1, CAMTA2, CAND1, CAND2, CANT1, CANX, CAP1, CAP2, CAPG, CAPN1, CAPN10, CAPN15, CAPN2, CAPN5, CAPN7, CAPNS1, CAPRIN1, CAPRIN2, CAPS2, CAPZA1, CAPZA2, CAPZB, CARD10, CARD16, CARD19,
CARD6, CARD8, CARF, CARHSP1, CARINH, CARM1, CARNMT1, CARS1, CARS2, CASC15, CASC2, CASC3, CASD1, CASK, CASKIN1, CASKIN2, CASP10, CASP12, CASP2, CASP3, CASP4, CASP6, CASP7, CASP8, CASP8AP2,
CASP9, CASS4, CAST, CASZ1, CAT, CATSPER2P1, CATSPERD, CATSPERE, CATSPERG, CATSPERT, CAV1, CAV2, CBARP, CBFA2T2, CBFB, CBL, CBLB, CBLL1, CBLN2, CBLN3, CBR1, CBR3, CBR4, CBS, CBX1,
CBX2, CBX3, CBX3P2, CBX4, CBX5, CBX6, CBX7, CBX8, CBY1, CC2D1A, CC2D1B, CC2D2A, CC2D2B, CCAR1, CCAR2, CCBE1, CCDC102A, CCDC102B, CCDC106, CCDC107, CCDC110, CCDC112, CCDC117, CCDC12, CCDC121,
CCDC122, CCDC124, CCDC126, CCDC127, CCDC13, CCDC134, CCDC136, CCDC137, CCDC138, CCDC14, CCDC141, CCDC142, CCDC144BP, CCDC144CP, CCDC146, CCDC148, CCDC15, CCDC150, CCDC152, CCDC157, CCDC159, CCDC160, CCDC163, CCDC167, CCDC169,
CCDC169-SOHLH2, CCDC170, CCDC171, CCDC174, CCDC175, CCDC177, CCDC178, CCDC18, CCDC180, CCDC181, CCDC184, CCDC185, CCDC186, CCDC22, CCDC24, CCDC25, CCDC28A, CCDC28B, CCDC3, CCDC32, CCDC34, CCDC38, CCDC39, CCDC40, CCDC42,
CCDC43, CCDC47, CCDC50, CCDC51, CCDC57, CCDC59, CCDC6, CCDC61, CCDC62, CCDC66, CCDC68, CCDC69, CCDC7, CCDC71, CCDC71L, CCDC74A, CCDC74B, CCDC77, CCDC78, CCDC8, CCDC80, CCDC81, CCDC82, CCDC83, CCDC85A,
CCDC85B, CCDC85C, CCDC86, CCDC87, CCDC88A, CCDC88C, CCDC89, CCDC9, CCDC90B, CCDC92, CCDC93, CCDC97, CCDC9B, CCKBR, CCL2, CCM2, CCNA1, CCNA2, CCNB1, CCNB1IP1, CCNB2, CCNC, CCND1, CCND2, CCND3,
CCNDBP1, CCNE1, CCNE2, CCNF, CCNG1, CCNG2, CCNH, CCNI, CCNI2, CCNJ, CCNJL, CCNK, CCNL1, CCNL2, CCNO, CCNT1, CCNT2, CCNYL1, CCP110, CCPG1, CCR1, CCR10, CCRL2, CCS, CCSAP,
CCSER1, CCSER2, CCT2, CCT3, CCT4, CCT5, CCT6A, CCT6A2P, CCT6A3P, CCT6B, CCT7, CCT8, CCZ1, CCZ1B, CD109, CD14, CD151, CD160, CD164, CD1D, CD200, CD200R1, CD24, CD248, CD274,
CD276, CD2AP, CD2BP2, CD302, CD320, CD34, CD38, CD4, CD40, CD44, CD46, CD47, CD55, CD58, CD59, CD63, CD68, CD72, CD74, CD81, CD82, CD83, CD8A, CD9, CD99L2,
CDA, CDADC1, CDAN1, CDC123, CDC14A, CDC14B, CDC16, CDC20, CDC20B, CDC23, CDC25A, CDC25B, CDC25C, CDC26, CDC27, CDC34, CDC37, CDC37L1, CDC40, CDC42, CDC42BPA, CDC42BPB, CDC42BPG, CDC42EP1, CDC42EP2,
CDC42EP3, CDC42EP4, CDC42EP5, CDC42SE1, CDC42SE2, CDC45, CDC5L, CDC6, CDC7, CDC73, CDCA2, CDCA3, CDCA4, CDCA5, CDCA7, CDCA7L, CDCA8, CDCP1, CDH11, CDH13, CDH15, CDH18, CDH2, CDH24, CDH4,
CDH6, CDHR1, CDHR2, CDIN1, CDIP1, CDIPT, CDK1, CDK10, CDK11A, CDK11B, CDK12, CDK13, CDK14, CDK15, CDK16, CDK17, CDK18, CDK19, CDK2, CDK20, CDK2AP1, CDK2AP2, CDK4, CDK5, CDK5R1,
CDK5R2, CDK5RAP1, CDK5RAP2, CDK5RAP3, CDK6, CDK7, CDK8, CDK9, CDKAL1, CDKL1, CDKL2, CDKL3, CDKL4, CDKL5, CDKN1A, CDKN1B, CDKN1C, CDKN2A, CDKN2A-AS1, CDKN2AIP, CDKN2B, CDKN2B-AS1, CDKN2C, CDKN2D, CDKN3,
CDNF, CDO1, CDON, CDPF1, CDR2, CDR2L, CDRT15P3, CDS1, CDS2, CDT1, CDV3, CDYL2, CEBPA, CEBPB, CEBPD, CEBPG, CEBPZ, CECR2, CELF1, CELF4, CELF6, CELSR1, CELSR2, CELSR3, CEMIP,
CEMP1, CENATAC, CEND1, CENPA, CENPB, CENPBD1P, CENPC, CENPE, CENPF, CENPH, CENPI, CENPK, CENPL, CENPM, CENPN, CENPO, CENPP, CENPQ, CENPS, CENPS-CORT, CENPT, CENPU, CENPV, CENPW, CEP104,
CEP112, CEP120, CEP126, CEP131, CEP135, CEP15, CEP152, CEP162, CEP164, CEP170, CEP170B, CEP19, CFAP119, CFAP161, CFAP184, CFAP206, CFAP20DC, CFAP210, CFAP263, CFAP276, CFAP298, CFAP299, CFAP300, CFAP410, CFAP418,
CFAP65, CFAP68, CFAP77, CFAP90, CFAP97D1, CHCT1, CHLSN, CIMIP2C, CIMIP5, CIMIP6, CIROZ, CLBA1, CLMB, COA8, COQ8A, COQ8B, COXFA4L3, CPAP, CPLANE1, CRYBG1, CSTPP1, CYBC1, CYREN, CZIB, DCPH1,
DEMA1, DEPP1, DEUP1, DGLUCY, DIPK2A, DMAC2, DMAC2L, DNAAF19, DNAAF8, DNAAF9, DNAI7, DOCK8-AS1, DORIP1, DRC2, EMSY, EPCIP-AS1, EPOP, ERG28, FAAP100, FAAP20, FAAP24, FAM120A2P, FAM174C, FAM241A, FAM241B,
FBXW10B, FERRY3, FIMP1, FIRRM, FMC1, FNDC11, FSAF1, GATD3, GET3, GOLM2, GON7, GPAT3, GPAT4, GPRASP3, GRK2, GRK3, HAPSTR1, HDHD5-AS1, HDIP1, HIKESHI, HOATZ, HPF1, HROB, IFTAP, IHO1,
ILRUN, INAVA, INSYN1, INTS13, INTS15, IRX2-DT, JHY, KCNJ5-AS1, KICS2, KNL1, KYAT1, KYAT3, LIAT1, LINC01621, LINC02693, LINC02817, LINC02872, LINC02875, LINC02897, LINC02908, LINC02913, LINC03042, LTAP1, LY6S-AS1, MACIR,
MAIP1, MAPDA, MCUB, METTL26, MICOS13, MIR1915HG, MISO1, MIX23, MOSMO, MRNIP, MTNAP1, MTRES1, MTRFR, MYG1, NAXD, NAXE, NCBP3, NDUFAF8, NICOL1, NKAPD1, NOCT, NOPCHAP1, ODAD1, ODAD2, ODAD3,
ODR4, PAK6-AS1, PALM2AKAP2, PAXX, PCOTH, PEAK3, PEX39, PGCKA1, PGGHG, PHAF1, PIERCE1, PKD1L1-AS1, POLR1G, POPDC1, POPDC1-AS1, PRMT2IP, PRXL2C, QNG1, QTGAL, RAB5IF, RBIS, REX1BD, RIMOC1, RIOX1, RLIG1,
RMC1, RMP64, RNF32-DT, RPP38-DT, RTL10, RTRAF, RUSF1, S1PR3, SAMTOR, SELENOH, SGF29, SHFL, SHLD1, SLF1, SLIRP-OT1, SMIM29, SNHG28, SNHG32, SPACA9, SPINDOC, SPMAP1, SPMIP4, SPOUT1, SPRING1, STMP1,
STUM, SVBP, TCIM, TEDC1, TEDC2, TIMM29, TLE5, TMEM121B, TMEM132E-DT, TMEM250, TMEM266, TMEM267, TMEM268, TOP6BL, TRAPPC14, TRIR, TRMO, TSLIG2, TWNK, UQCC6, VMA22, VPS35L, VPS50, VSIR, VXN,
WASHC3, WDCP, XTBD1, YJU2, YJU2B, YWHAH-AS1, ZFTA, ZNF22-AS1, ZNG1A, ZNG1B, ZNG1C, ZNG1E
